E2F5 (E2F transcription factor 5)
Homo sapiens, ChEA3 tissue library, brain

Content: genes co-expressed with the factor in samples of this tissue

Co-expressed genes (300):
RBIS, DEK, CBX3, NASP, HMGN1, DYNLT2B, SNRPG, RBMX, H2AZ1, RP11-338I24.1, MTND5P34, RPP40P2, RP11-397K18.1, RP11-864G5.7, RFPL4AP5, IGLVV-66, RP6-14C6.3, IGKV3D-34, RP11-406A20.5, OR1M4P, IGLJ6, IGLVVI-22-1, RP5-1125M8.3, TRAJ25, TRAJ56,
RP11-710N8.3, RP1-197O17.3, LL22NC03-23C6.12, RP11-23A22.1, OR10P1, RP11-324E6.4, RP4-813F11.3, KRTAP23-1, RP1-232L22__A.1, RP13-34L8.8, IGLV3-7, LL22NC03-84E4.11, CHEK2P3, IGLC4, RPS27P18, S100A7P3, AC003958.6, IGHVII-22-1, RP11-228O6.2, SLC2AXP1, IGLV3-26, RP11-404F10.5, RPL36P1, CRYGGP, RP1-107N3.2,
CDY8P, CTD-2351A8.1, LL22NC03-84E4.13, IGKV1-32, RP11-643N23.1, RPS28P8, AC092601.1, IGHVII-62-1, RP1-81D8.6, RP11-134N8.2, MTND6P20, IGKV2-14, RP11-541G7.4, RP11-539E17.3, IGLVI-68, SNRPGP16, RP11-370P15.1, IGHV3-54, LL22NC03-24A12.8, CH17-60O17.6, CTD-2358C21.2, IGHV3-75, AC006133.7, IGKV1D-32, GS1-466O4.2,
RP11-118E9.1, IGHVII-53-1, RP5-1014O16.9, IGKV3-25, IGLVVI-25-1, RP11-700E23.3, IGKV2D-19, FCF1P9, IGHVII-15-1, USP9YP17, IGHV1OR15-9, RPL23AP54, GU182357.5, RP11-192B18.1, TAAR7P, IGHVII-65-1, CDY2B, GU182338.2, REXO1L5P, RP11-501H19.2, TRAJ29, RP4-630C24.1, RP4-655L22.5, IGKV1OR2-11, IGKV1OR2-9,
WBP1LP11, RP1-232L24.5, IGHVII-26-2, IGHVII-78-1, RP11-552J9.13, RP11-529O20.2, RP11-63N3.2, CT476828.1, CT476828.10, CT476828.12, CT476828.13, CT476828.14, CT476828.16, CT476828.17, CT476828.18, CT476828.19, CT476828.2, CT476828.23, CT476828.24, CT476828.25, CT476828.3, CT476828.4, CT476828.6, CT476828.9, RFPL4AP7,
PGBD4P6, IGKV2-4, CT47A6, GU182352.4, TRAJ59, LLNLF-191E4.2, RP11-373F14.2, IGHV1-14, RP11-744J10.2, NPAP1P7, AC015818.6, IGLJ5, AC006445.1, RP11-432M8.4, IGKV3-31, ZYXP1, KRTAP9-10P, RP1-43O17.2, RP1-249C1.1, RP11-56L13.6, DASS-397D15.5, RP11-196I18.2, RP11-417P24.1, RP11-390C19.1, TRAV31,
TRIM60P10Y, RP11-27G13.5, KRTAP10-8, AP000350.8, IGHVIII-67-3, IGHVII-49-1, RP11-147B8.3, RP11-133L14.2, RP11-373F14.1, RP11-510N19.3, AC078974.2, RP5-1193P9.2, TSPY21P, AC009121.1, USP9YP15, PPBPP1, LL22NC03-102D1.16, AC009969.1, RP11-38O23.7, TSPY16P, IGLJ4, RP11-163I18.2, RP11-552E4.4, KRT18P53, RAB9AP1,
RAB9AP3, RP11-651H2.1, RCC2P2, IGKV2-36, REXO1L9P, MTND4LP12, RP11-395E19.5, OR4A17P, RP11-1437A8.2, GU182360.3, KIR2DS3, IGHD2OR15-2A, IGHD2OR15-2B, RBMY2UP, IGLV3-30, AC005042.1, AC006499.9, AC008622.1, AC010518.2, AC011380.1, AC012363.1, AC016734.1, AC022210.1, AC026449.1, AC055866.1,
AC063956.1, AC063956.2, AC069499.1, AC073130.2, AC098784.1, AC104581.1, AC105009.1, AL135842.1, AL138751.1, AL158839.1, AL162426.1, AL356135.1, AP001888.1, CH17-184J24.5, CR759815.1, CR847794.1, CT476828.15, CT476828.7, CT476828.8, GU182339.12, GU182339.6, GU182343.5, GU182347.12, GU182352.6, GU182354.3,
GU182354.5, GU182358.3, IGHD1-1, IGHD1-14, IGHD1-20, IGHD1-26, IGHD1-7, IGHD1OR15-1A, IGHD1OR15-1B, IGHD2-15, IGHD2-2, IGHD2-21, IGHD2-8, IGHD3-16, IGHD3-22, IGHD3-3, IGHD3-9, IGHD4-11, IGHD4-17, IGHD4-23, IGHD4-4, IGHD4OR15-4A, IGHD4OR15-4B, IGHD5-12, IGHD5-18,
IGHD5-24, IGHD5-5, IGHD5OR15-5A, IGHD5OR15-5B, IGHD6-13, IGHD6-19, IGHD6-25, IGHD6-6, IGHD7-27, IGHVIII-22-2, MICG, NMTRS-TGA3-1, RP1-66C13.2, RP11-145M9.2, RP11-157B13.10, RP11-324E6.8, RP11-467N20.8, RP4-655C5.7, RP6-166C19.18, RP6-166C19.23, TEX28P1, TEX28P2, TRBD1, TRDD1, TRDD2,
TRDD3, USP9YP24, VN1R105P, WI2-1043J20.1, XXBAC-BCX105G6.11, ZNF736P12Y, IGHJ1P, GU182353.5, GU182355.5, IGKV1-22, RP11-552J9.11, ELOCP12, ELOCP6, ELOCP35, RP11-564H18.1, RP5-1021I20.7, DEFB128, RP11-586K12.7, IGHV3-65, AC007322.5, RPL7AP13, AC018902.1, RP11-317O24.3, AL049872.1, IGHV1-12
